multiple epiphyseal dysplasia due to collagen 9 anomaly
Rattus norvegicus, Rat Genome Database disease ontology annotations

A multiple epiphyseal dysplasia that has material basis in mutation in any of the members of the COL9A gene family (COL9A1, COL9A2, COL9A3).

Identifier: DOID:0070305
Parent terms: is a monogenic disease; is a multiple epiphyseal dysplasia
Child terms with annotated genes: multiple epiphyseal dysplasia 2 (1); multiple epiphyseal dysplasia 6 (1); multiple epiphyseal dysplasia 3 (1)
Evidence codes: ISO sequence orthology

Genes annotated directly (1):
- Col9a2 (collagen type IX alpha 2 chain): ISO from ClinVar PMID:28492532

Further genes annotated to more specific terms (2):
- Col9a1 (collagen type IX alpha 1 chain)
- Col9a3 (collagen type IX alpha 3 chain)
